Organism: Danio rerio
Source: FishEnrichr library Phenotype GeneRIF Predicted zscore
Set type: genes predicted for the term from their co-expression with genes already linked to it

Genes (130):
acvr1l, acvr2ba, ahctf1, ajuba, akap12b, apela, asb11, aspm, aurka, aurkb, axin1, bmb, bmp15, brca2, buc, ca15b, caprin2, ccnd1, cdc25b, cdc6, cdh1, cdk2, cdt1, chd7, cnot8,
cnp, ctcf, ctnna1, ctnnb2, cyp11a1.1, ddx27, ddx39ab, desi2, dkc1, dnmt1, dock1, dtl, dvl2, elavl1a, elavl2, eomesa, epb41l5, epcam, esco2, ezh2, fbl, fgfr1a, flii, fzd7b, gdf3,
gna13b, gspt1l, hcfc1a, hdac1, hells, her5, hmmr, irag2, jmjd6, kif11, lnx2b, mapk14a, med24, metap2b, mid1ip1l, mkks, mtrex, mych, myh9a, mylipa, nanog, ncapd2, ncaph, ninl, nipblb,
nucleolin, nus1, nusap1, pak4, pard6gb, plk1, pnn, porcnl, pou5f3, prmt6, pwp2h, rab8a, rac1a, racgap1, rad21a, rarab, rbmx, rbpja, ror2, rrm2, ryk, sae1, sall4, sass6, slc25a25a,
slc43a1a, smad5, smarca4a, smyd5, snai1a, snu13b, sox11b, sox19b, sox3, sp1, spns1, ssrp1a, st14a, tbp, tbx16, tdgf1, tjp3, tmprss4a, tnpo2a, top2a, ttk, uhrf1, unga, vangl2, vgll4l,
vox, vrtn, wdr43, wnt8a, znf574

Gene set: DNA replication checkpoint
